Gene list: arylsulfatase activity
Species: Homo sapiens
Database: Harmonizome dataset GO Molecular Function Annotations 2025
Description: Catalysis of the reaction: a phenol sulfate + H2O = a phenol + sulfate. (Gene Ontology, GO_0004065)
Link: http://amigo.geneontology.org/amigo/term/GO:0004065
Set type: molecular function
Association: gene-molecular function associations from curated gene annotations
Measurement: association by literature curation

Genes (14):
ANKRD44, ARSA, ARSD, ARSF, ARSG, ARSH, ARSI, ARSJ, ARSK, ARSL, GALNS, STS, SULF1, SULF2
